Organism: Homo sapiens
Source: DSigDB
Evidence: PubChem bioassay activity

Targets (1):
- NFE2L2 (NFE2 like bZIP transcription factor 2): Ratio Potency (uM) 11.0146 uM

Compound: Pyruvic acid
